NR1D1 (nuclear receptor subfamily 1 group D member 1)
Homo sapiens, ChEA3 tissue library, colon

Content: genes co-expressed with the factor in samples of this tissue

Co-expressed genes (300):
TRIB1, DUSP5, FOSL1, CTXN1, IER5L, KRTAP2-3, CPLX1, FOXC1, MYC, ZNF579, AC037482.2, CILP2, CCDC85B, CST6, MAGEA2B, NPW, KLHL17, INPP5E, ICAM5, RTN4RL2, NR2F2, SERTAD2, BYSL, GABRD, PHF5A,
LRRC14, PMAIP1, SLC22A31, AC087350.1, ISYNA1, ZNF668, KCNH3, HBE1, AC018867.1, CTA-276O3.4, SAPCD2P3, AC091180.1, GPAT2, CA11, GADD45A, CSAG3, KTI12, TNFRSF18, MED26, VARS1, DDX41, COX6B1P5, RTL8A, RNF208, ZIC2,
RP4-756H11.4, ZNF296, PTH2, ZNF574, RP11-224O19.4, CRLF1, IRX4, RRS1, GPS1, HSF1, TMEM161A, IER3, NKX2-8, CHPF, RP11-602M11.4, KLC2, TWNK, LTBP3, PHLDA2, EMD, TNNI3, RPS20P31, TBCAP3, RP11-1H8.1, NIFKP9,
CDT1, LARGE2, ZNF503, CTU2, RP11-627K11.3, AMIGO3, ACD, NTSR1, RP11-253M7.3, RP11-475I24.7, NXPH4, ABHD17AP3, OVGP1, SCGB3A2, UQCC4, DDX39A, SPDYC, RP11-5P18.1, MIPEPP1, FOXD1, M1AP, H2AX, YDJC, CLCF1, ZFP36L1,
BCKDK, SOX12, CTC-571O20.1, FBXL16, HGS, FIBP, PRR7, RP11-1H8.4, SAP30BP, TAF1C, RP1-85D24.1, BCL9L, ERF, P2RY11, MROH6, MLST8, GJB3, RP11-365D23.2, GTSF1, SF3A2, PHLDA1, XAB2, HNRNPA0, AC012314.19, MRPL38,
PUF60, FBXW4P1, TNNT1, WDR18, RP13-672B3.5, NPM2, SNRPCP19, BANF1, FAAP100, TMEM201, WDR46, MSTO1, DNAAF3, KCNT1, JMJD8, KCNQ2, RAC3, WNT16, SNRPFP4, TMEM255B, RP11-416A17.1, RP11-397G5.2, ATP6V0E1P1, MAGEA2, INTS11,
MVB12A, TCF3P1, RP11-60E8.4, PDP1, PROSER2, OTX1, RP11-691F15.1, ZBTB21, GNL1, DXO, MEN1, RNF225, PRRT4, KLF10, EIF5AP3, HOXC9, PHF13, SPRY4, BRD2, TUBG2, EGR4, PRPS1P2, HS3ST1, KRT10, PCNX3,
PHF5AP1, HES4, HMGA1, KLK8, CSRNP1, AC093838.4, TBL3, MAGEB2, KREMEN2, SOX9, TPRKBP2, UTP3, TICAM1, FGF18, ANAPC2, DPP7, CH17-38B12.4, DNAAF5, MSX1, CPNE7, CSNK2B, RP13-638C3.6, TMEM59L, RTBDN, FJX1,
SF1, OSR2, EIF1AD, IRS1, GADD45B, DDX47, GAL, SCX, CSAG2, TGFBR3L, WNT3A, STMN3, ZNHIT2, USPL1, SLC25A1P1, SETD1A, RPL7P49, ZDHHC8, EXOSC4, PER1, DPRXP1, CHERP, GAA, GRIN2D, PLEKHN1,
SLC25A22, ARMC5, ANKRD19P, MYEOV, SNRPA, RP11-667M19.4, CHID1, POMGNT2, ATXN2L, HAGHL, ZIC5, BOP1, ZNF281, NR2F1, CHTOP, RP11-479I16.2, PYCR1, FBXO2, BBC3, CCDC124, RBP7, ZNF384, TGIF1, QDPR, MTND3P4,
BBS10, RP11-87N3.6, NAT14, METRN, RNPS1, PITX3, SHISA8, GCAT, EID2, TSSC4, ZNF408, MAFF, NUBP2, DUS3L, PLK3, GCSH, C13orf42, ASB6, GTF2H4, GAMT, SYT3, RP11-345I18.1, COPS7A, AAAS, EEF1A2,
POLRMT, MSTO2P, MLF2, RP11-248C1.4, NME1-NME2, CLPP, MRPS2, TCF25, RP11-473O4.1, MARS2, RP13-26D14.2, SYMPK, KRTAP4-7, FBXO5, GDF15, CHD5, PIERCE1, KHDC1L, ALOX12B, ARTN, SLC3A2, TK1, SSTR5, HAS3, PSMB2
